Organism: Homo sapiens
Source: miEAA, miRTarBase mature

microRNAs (9):
- hsa-miR-1205
- hsa-miR-4269
- hsa-miR-4645-5p
- hsa-miR-4673
- hsa-miR-6511b-5p
- hsa-miR-6715b-5p
- hsa-miR-6801-3p
- hsa-miR-6810-3p
- hsa-miR-6811-5p

microRNA set: CFAP73
